# PMC4403042-emmm0007-0394-sd1.xlsx-Sheet1-UP In RA

Organism: Homo sapiens
Source: Enrichr library Rummagene signatures
Set type: gene sets mined from supplementary tables of open-access papers
Resource: https://rummagene.com/

Labelled up (237):
A2M, ACTA1, ACTA2, ACTB, ACTG1, ACTG2, ADAMTS8, ADCY5, ADGRA2, AFP, ALDH1A1, ALDH1A2, ALDOC, ANGPT1, ANGPTL2, ANXA1, APLNR, ATF3, BCAR3, BCHE, BGN, BHLHE40, BMP4, BST2, BTG2,
C6, C7, CADPS2, CCL2, CCL21, CCN1, CCN2, CD24, CD83, CFH, CFI, CHRDL2, CNTFR, COBL, COL1A1, COL1A2, COL3A1, COL6A1, COL6A2, COL6A3, COL8A1, COLEC11, COLQ, COX7A1, CPE,
CRABP2, CRISPLD2, CSRNP1, CTSB, CTXN1, CWC27, CXCL12, CXCR4, DACH2, DAP, DCN, DENND2A, DGKI, DHRS9, DLK1, DUSP1, DUSP6, EFEMP1, EFNB2, EGFR, EGR2, ELAPOR2, EMILIN1, F10, F2R,
FABP5, FABP5P3, FAM174B, FBLN1, FBLN2, FBXO32, FEZ1, FMOD, FOS, FOSB, FOXC1, FZD7, GAD1, GADD45B, GBP1, GBP2, GBP3, GEM, GFOD1, GLIPR2, GMDS, GPC3, GPM6B, GPR37, GPX3,
GUCA1A, GUCA1ANB-GUCA1A, HEYL, HPS3, HSPB8, HTRA1, ID1, ID3, IER2, IER3, IGFBP4, ISL1, ITPKB, JAG1, JUN, KCNA5, KCNG1, KCNJ3, KCNQ2, KCNT2, LGALS1, LGI2, LIMCH1, LMO2, LRRC17,
LSAMP, MAP1B, MBP, ME3, MGARP, MGP, MYBPHL, MYH11, MYL7, MYLK, MYOM2, NELL1, NFKBIZ, NHERF1, NIBAN1, NLGN4X, NLGN4Y, NOMO1, NOMO2, NOMO3, NPPA, NR2F1, NR2F2, NSG1, NUPR1,
OSR1, PCDH18, PDGFRA, PDGFRB, PDIA5, PDLIM3, PENK, PHLDA1, PIM1, PITX2, PKDCC, PLAT, PLCG2, PMP22, PODN, PRDX1, PRKAG2, PRR16, PRRX2, PRSS23, PRSS8, PRUNE2, PSRC1, PTGDS, PTGS2,
PTN, PXDN, RAB33A, RAB3C, RAB9B, RASD1, RASL11B, RBP1, REN, RERG, RFTN1, RGS4, RHOJ, RHOU, RPS6KA2, RPS6KA5, S1PR3, SAMD11, SBK1, SERPINE2, SERPINF1, SFRP1, SFRP5, SGK1, SHD,
SHISA2, SHOX2, SLC24A3, SLIT2, SLN, SMOC1, SMOC2, SNAI2, SPARC, SPARCL1, SPINK1, SPOCK1, SRPX, SSPN, STC2, STMN2, SULF1, SULF2, TAC1, TGFBI, THBS1, THBS4, TM4SF1, TMEM141, TMSB4X,
TOX2, TPST2, TSPAN18, TSPAN8, TUBB2B, VASH1, VIP, VSNL1, WFDC1, ZFP36, ZNF385B, ZNF503

Study: PMC4403042
